# ribonucleoside-diphosphate reductase activity, thioredoxin disulfide as acceptor

Organism: Schizosaccharomyces pombe
Source: Gene Ontology annotations
Aspect: molecular function
Evidence codes: IBA biological aspect of ancestor; IEA electronic annotation; ISS sequence or structural similarity

Catalysis of the reaction: 2'-deoxyribonucleoside diphosphate + thioredoxin disulfide + H2O = ribonucleoside diphosphate + thioredoxin. Thioredoxin disulfide is the oxidized form of thioredoxin.

Genes annotated directly (2):
- cdc22 (ribonucleoside reductase large subunit Cdc22): enables, IEA; ISS; IBA
- suc22 (ribonucleotide reductase small subunit Suc22): enables, IEA

Identifier: GO:0004748
Parent terms: is a ribonucleoside-diphosphate reductase activity
Child terms with annotated genes: CDP reductase activity (2)
